STXBP4 (Homo sapiens): relations recorded in curated interaction databases

STXBP4 interacts with AMOT (BioGRID) [PMID 34079125]; ARRDC3 (IntAct/BioGRID) [PMID 28514442, 33961781]; ATG16L1 (BioGRID) [PMID 37689310]; ATN1 (IntAct/BioGRID/HPRD) [PMID 16713569]; BORCS6 (BioGRID) [PMID 34079125]; CBFA2T3 (BioGRID) [PMID 33961781]; CCDC120 (IntAct/BioGRID) [PMID 28514442, 33961781]; CCT8L2 (BioGRID) [PMID 33961781]; CDK5RAP2 (BioGRID) [PMID 34079125]; CDR2 (IntAct/BioGRID) [PMID 28514442, 33961781]; CEP128 (IntAct/BioGRID) [PMID 26638075]; CFTR (IntAct) [PMID 36012204]; CIT (BioGRID) [PMID 33961781]; CNTROB (IntAct/BioGRID) [PMID 26638075]; CUEDC1 (BioGRID) [PMID 33961781]; DGCR2 (BioGRID) [PMID 33961781]; DUSP16 (BioGRID) [PMID 33961781]; DYNLL2 (BioGRID) [PMID 33961781]; EEF1AKMT2 (BioGRID) [PMID 33961781]; EGLN3 (BioGRID) [PMID 26972000]; ENKD1 (BioGRID) [PMID 32296183]; ENTREP1 (IntAct/BioGRID) [PMID 26186194, 28514442, 33961781]; ERP44 (IntAct/BioGRID) [PMID 28514442, 33961781]; FAM184A (BioGRID) [PMID 33957083]; FBXO28 (BioGRID) [PMID 33961781].
STXBP4 interacts with FLOT1 (BioGRID) [PMID 34079125]; FNDC11 (IntAct/BioGRID) [PMID 26186194, 28514442, 33961781]; GARRE1 (BioGRID) [PMID 29395067]; HNRNPCL2 (BioGRID) [PMID 33961781]; HOMER1 (BioGRID) [PMID 33961781]; HSPA1A (BioGRID) [PMID 33961781]; HSPA1B (BioGRID) [PMID 33961781]; HSPA7 (BioGRID) [PMID 33961781]; KLHL42 (IntAct/BioGRID) [PMID 25416956, 31515488]; KRT8 (BioGRID) [PMID 34079125]; LAPTM5 (BioGRID) [PMID 33961781]; LATS1 (BioGRID) [PMID 33961781, 34079125]; LATS2 (BioGRID) [PMID 24255178]; LDLRAD4 (IntAct/BioGRID) [PMID 26186194, 28514442, 33961781]; LGI1 (BioGRID) [PMID 33961781]; LURAP1 (BioGRID) [PMID 33961781]; MBIP (IntAct/BioGRID) [PMID 26186194, 28514442, 33961781]; NAA40 (BioGRID) [PMID 33916271]; NEDD9 (IntAct) [PMID 20360068]; NFKB1 (IntAct) [PMID 25609649]; NINL (BioGRID) [PMID 28718761]; NPAS1 (BioGRID) [PMID 33961781]; NPRL2 (BioGRID) [PMID 33961781]; OFD1 (IntAct/BioGRID) [PMID 26638075]; PALS1 (IntAct/BioGRID) [PMID 28514442].
STXBP4 interacts with PEX14 (BioGRID) [PMID 34079125]; PLK1 (IntAct/BioGRID) [PMID 25659891, 28514442, 33961781]; PMEPA1 (BioGRID) [PMID 33961781]; PMF1 (IntAct/BioGRID) [PMID 28514442]; PPARD (BioGRID) [PMID 33961781]; PRRG1 (BioGRID) [PMID 33961781]; PRRG4 (IntAct/BioGRID) [PMID 26186194, 28514442, 33961781]; PTPN13 (IntAct/BioGRID) [PMID 27880917]; PTPN14 (IntAct/BioGRID) [PMID 27432908, 28514442, 28675297, 33961781]; PTPN21 (BioGRID) [PMID 27432908]; PXN (BioGRID) [PMID 34079125]; QKI (BioGRID) [PMID 33961781]; RFXANK (BioGRID) [PMID 33961781]; RGS2 (IntAct/BioGRID) [PMID 28514442, 33961781]; RUBCN (BioGRID) [PMID 33961781]; SFN (IntAct/BioGRID) [PMID 36931259]; SMAD4 (BioGRID) [PMID 33961781]; SPATA2 (BioGRID) [PMID 33961781]; STRN4 (BioGRID) [PMID 33961781]; STX4 (HPRD) [PMID 12855681]; SUSD6 (IntAct/BioGRID) [PMID 26186194, 28514442, 33961781]; SYCE1 (BioGRID) [PMID 33961781]; SYNE3 (BioGRID) [PMID 34079125]; TLE2 (BioGRID) [PMID 37689310]; TMEM171 (IntAct/BioGRID) [PMID 26186194, 28514442, 33961781].
STXBP4 interacts with TMEM252 (BioGRID) [PMID 33961781]; TNIP2 (BioGRID) [PMID 27609421]; TP63 (BioGRID) [PMID 29735662]; TRIM54 (BioGRID) [PMID 31391242]; TULP4 (BioGRID) [PMID 33961781]; VIRMA (BioGRID) [PMID 29507755]; VPS16 (BioGRID) [PMID 33961781]; VPS28 (IntAct/BioGRID) [PMID 26186194, 28514442, 33961781]; WDTC1 (IntAct/BioGRID) [PMID 28514442, 33961781]; YWHAG (IntAct/BioGRID) [PMID 36931259]; YWHAH (IntAct/BioGRID) [PMID 36931259].